SYCP1 (Homo sapiens): relations recorded in curated interaction databases

SYCP1 interacts with AGRN (BioGRID) [PMID 29872149]; CREB1 (IntAct/BioGRID) [PMID 28514442]; CUL4A (BioGRID) [PMID 32235678]; HSPA5 (IntAct/BioGRID) [PMID 30021884]; MCM2 (BioGRID) [PMID 25963833]; PSMA8 (BioGRID) [PMID 31437213]; TIAM1 (BioGRID) [PMID 29739365]; USP7 (BioGRID) [PMID 36243803].
SYCP1 is in a complex with SYCE1 (IntAct) [PMID 14681455, 27142324, 34373646]; SYCE2 (IntAct) [PMID 14681455, 27142324, 34373646]; SYCE3 (IntAct) [PMID 14681455, 27142324, 34373646]; SYCP2 (IntAct) [PMID 14681455, 27142324, 34373646]; SYCP3 (IntAct) [PMID 14681455, 27142324, 34373646]; TEX12 (IntAct) [PMID 14681455, 27142324, 34373646].